GO term: co-SMAD binding
Species: Canis lupus familiaris
Database: Gene Ontology annotations
Description: Binding to a common mediator SMAD signaling protein.
Identifier: GO:0070410
Synonyms: common mediator SMAD binding; common partner SMAD binding; common-mediator SMAD binding; common-partner SMAD binding
Parent terms: is a SMAD binding
Aspect: molecular function
Evidence codes: IEA electronic annotation

Genes annotated directly: enables, IEA (5):
CITED1, FOXH1, GATA4, SMAD6, TRIM33
